retinitis pigmentosa 36
Rattus norvegicus, Rat Genome Database disease ontology annotations

A retinitis pigmentosa that has material basis in mutation in the PRCD gene on chromosome 17q25.

Identifier: DOID:0110405
Synonyms: PRCD-RELATED DISORDERS; RP36
Parent terms: is a retinitis pigmentosa
Evidence codes: ISO sequence orthology

Genes annotated directly (1):
- Prcd (photoreceptor disc component): ISO from CTD; ISO from OMIM
